# A172

Organism: Homo sapiens
Source: Harmonizome dataset GDSC Cell Line Gene Expression Profiles
Set type: cell line
Association: gene-cell line associations by differential expression of gene across cell lines
Measurement: gene expression by microarray

A immortal human brain-derived cell line cell that has the characteristics: Human cell line derived from glioblastoma. TKG0183(Deposited from Tohoku Univ.). (Cell Line Ontology, CLO_0050637)

High expression (283):
TBC1D9B, UAP1L1, PEA15, ASB1, FLNA, RFNG, LAMTOR2, NCLN, UBAP1, TFE3, SQSTM1, GPR137, TNFRSF10B, IRAK1, ENTR1, HCN2, ARHGAP1, ZNF580, SPPL2B, DNPEP, CLN8, MAP3K14, KLF11, AP3D1, SIRT6,
TK2, TMEM127, TLE5, GALNS, PLSCR3, CRAT, SSTR3, ZNF446, TDO2, SMPD1, ABCA1, CANX, RAB11FIP5, F8, PKN1, GNA11, PTX3, CUEDC2, COL7A1, FBXW4, IQCE, TXNRD2, ARHGEF2, SH3BP2, FEZ2,
MADCAM1, EDF1, GNPDA1, CDC42EP4, CD81, LRP1, AAK1, IKBKG, USP22, SF3B4, CAPN15, CHST3, IQSEC2, CIZ1, NPDC1, NAGLU, SLC36A1, MAML1, PLXND1, WBP2, PFN1, HIF1AN, XYLT2, NECAB2, NFE2L1,
CAMSAP2, ERAL1, CMKLR2, TUBG2, TP53, TBC1D5, MBOAT7, ZNF668, PIEZO1, IGF2R, COLGALT1, RHBDF2, TAF6, PKD1, FLCN, CLIP2, TBC1D10B, TCEA2, SCLY, RNF167, DBN1, FBN1, CNTNAP1, RHOC, PLEKHO2,
RUFY1, DENND2B, PAQR6, ITPR3, IP6K1, VPS4A, TGOLN2, SIRT3, RNH1, PIP5K1C, SUPT6H, ROBO3, GJC2, ORAI3, RUSC2, GET3, SH3GL1, TRIM8, MICAL2, CRYBA4, IDS, TUFT1, DDX56, MAN1B1, CNIH3,
LOC399491, VAT1, CIC, PI4KB, DLGAP4, NUP188, CSTB, RHBDF1, NCSTN, ASIC3, SPACA1, XPO6, RIC8A, TADA3, UCN, HS3ST3A1, CDC42SE1, COL5A1, LAMP1, CNOT3, TBC1D13, ABCA2, NDST1, MAP4, HS1BP3,
ANXA7, ZNF189, ADAM17, HOMER3, GSS, RNF216, GTF2H1, IFT140, ZNF444, CDIPT, SYDE1, GIT1, UBTD1, CSRP1, LRRC15, MYCT1, TACO1, ENG, DNAJB12, VPS72, MRPL41, GTPBP2, FMNL1, RAB3IL1, SLC12A5,
RRP1, TSSC4, G6PC3, NEFL, PDZD7, INPP5E, NKX2-5, RANBP10, ELAVL1, DPM3, QSOX1, LASP1, GPX1, GPC1, STAM, PSMD2, TEX261, RFK, AP3M2, STEAP3, PARN, NMT2, GFPT2, SLC20A1, PDXK,
COPS7B, PODXL, WIZ, PRPF31, COPA, SIK1, SCNM1, MYO1C, BLVRB, BCL2L1, SFXN3, CARS1, TSPAN4, LONP1, PAPPA2, ITGA5, SEC16A, SLC9A8, TGFB1I1, PLXNA3, AKAP10, ANAPC2, LAT, LRRC17, MLYCD,
KIF3C, TIMM44, COASY, TNFSF4, NUDCD3, TAX1BP3, CCPG1, GDI1, RAB15, RRP1B, IFI35, GNA12, GOLGA2, PSMD1, ZNF79, USP36, FLAD1, SSNA1, LIMS2, WDR45, CADM4, PALM, BTBD2, PDLIM2, POLDIP2,
GTF2IRD1, CCL17, PDE1C, GRIN2C, NDST2, PI4K2A, COPS8, DYSF, KRTAP4-7, KLC2, NFIC, SLC6A2, MED8, FAM50A, HGS, PIK3R2, EPS15L1, ITGA3, IDUA, PLXNA1, NHERF2, SNX17, ATP13A2, TAFAZZIN, PBLD,
HEMK1, PMS2P3, DNAAF5, SHC1, F8A1, ZNF148, CDH2, CCSER2

Low expression (222):
GPR107, PPCS, ABL1, SLC25A5, FUBP3, RPL11, RPL5, EIF3E, SNIP1, SDHB, GTF2B, AIFM1, SGMS1, ERMP1, ANKRD17, RAB11A, CENPC, EIF4B, SND1-IT1, NPAT, DNM1L, SRP54, ZBTB25, RAB35, NR2C1,
ZNF32, ARFGEF1, IGBP1, ENDOD1, MED28, EIF3D, NEK9, ZFAND1, NDUFA1, MED17, UBE2L3, CRYBB2, TRNAU1AP, FBXO34, USP19, PSMA3, RPS25, EIF3H, ZNF277, GTF2A1, PSMC6, H2BC17, ACADM, RPL36AL, GLMN,
RPL22, STAMBP, CHD7, ZNF232, NUTF2, PKN2, TMCO6, BRAF, RPL7A, SFPQ, H1-0, OXA1L, KLHDC2, TMED5, SELENOF, ABCB7, SLC27A2, MTF2, SRSF4, UBE4A, PRPF6, TESK2, CNTRL, TUBGCP5, THOC2,
VPS37A, HPRT1, METAP2, COPS5, HACD3, GTF2F2, PPP2R2D, ZNF7, SNRPD2, CDKN1B, PTGES3, ARFGAP3, RPL17, ACSM3, NECAP1, RAD21, PPA2, LOC390998, ZBED4, PFDN5, TLE3, RPF1, AK2, ANKRD49, KAT5,
UQCRC2, NUP54, ZBTB44, PPA1, SLC12A2, TRDN, RECK, MPHOSPH10, DGCR11, RPL6, GNL2, STRN3, ACADS, HOXD1, SRSF8, YEATS4, ARHGAP11A, EIF2B1, ZBTB1, PRPF39, FFAR2, PHF20L1, RANBP1, UTP14A, RBM12,
CDC7, ARMC1, ATG16L1, RPS8, ALG13, ZNF654, UQCRB, CNOT1, ZDHHC17, CYP2R1, STOML2, PHIP, POLE2, FOLH1, MRPL13, CSPP1, RBBP4, CCNI, PEX2, PUS3, OTUB2, PPP2R5E, HAUS5, SRSF7, ALG9,
NOD1, LEMD3, PSG6, MTREX, LMBRD1, HNRNPH2, FDX1, RPL18, SRSF9, PILRA, PITPNB, TMX1, ATAD2, VRK2, CEP57, SLC8A1, NKRF, CDC40, RPL4, USO1, UBE3A, SLC27A5, CEP97, NOL7, DELE1,
UTP11, PIAS1, GNPTAB, CCNC, NF2, ZNF544, FOS, ASS1, BPTF, SOX5, RPS29, SF3B1, ITCH, SCFD1, CHRNA5, KTN1, TRIT1, DCTN5, EIF5, CHCHD7, USP15, RNF139, ERCC6, TBC1D15, RPL7,
POLR2K, OVOL2, ABT1, ALG5, NUP37, SLC30A5, IPO8, FBXL14, WBP11, NDUFA5, ALG6, KHDRBS1, SF3A3, ZNF426, BRIP1, HMGXB4, ALDH6A1, ADIPOR2, IK, SRF, CD2AP, SCAF11
